Organism: Homo sapiens
Source: Rat Genome Database disease ontology annotations
Evidence codes: IAGP association of genotype and phenotype

Genes annotated directly (1):
- MEIOB (meiosis specific with OB-fold): IAGP from OMIM; IAGP from ClinVar PMID:25741868; IAGP from ClinVar PMID:28492532

Disease: Premature Ovarian Failure 23
A disease characterized by female infertility due to reduction of ovarian reserve. Caused by homozygous mutation in the MEIOB gene on chromosome 16p13.
Identifier: DOID:9007561
Synonyms: POF23; primary ovarian insufficiency 23
Parent terms: is a Premature Ovarian Failure, Familial
